Apoptosis Modulation and Signaling(Homo sapiens)
Homo sapiens, Harmonizome dataset WikiPathways Pathways 2014

Link: http://www.wikipathways.org/instance/WP1772_r84701
Set type: pathway

Genes (80):
BAG3, DFFB, TNFRSF11B, CASP8, IRAK1, CASP10, BCL2A1, TNFRSF6B, APAF1, PMAIP1, SEPTIN4, TNFRSF1B, TRADD, BIRC5, DFFA, CASP6, BBC3, BAK1, CFLAR, CYCS, DAXX, CRADD, IKBKB, BCL2L1, BOK,
FAS, BIRC7, CASP3, BCL2L10, MIR3190, BCL2L2, MAPK8, TOLLIP, MAPK3, CAPNS1, TNFRSF1A, CASP7, BAD, FOS, BIRC3, ENDOG, MAP3K5, HTRA2, FASLG, IL1R2, BIRC6, CASP2, BMF, TNFSF10, IL1R1,
BIRC2, BID, JPT1, BNIP3, MYD88, NFKBIA, TNFRSF10D, NFKB1, BCL2, PTRH2, TRAF3, BAX, PTPN13, CASP9, HRK, TNFRSF10A, TNFRSF25, TNFRSF10B, TRAF6, MIR3191, FADD, MCL1, BCL2L11, JUN, BLK,
TNFRSF10C, DIABLO, CDKN2A, BIK, MADD
